ATP-dependent activity, acting on RNA (GO:0008186)
Mus musculus, miEAA, GO Annotations indirect mature

microRNAs (30):
- mmu-miR-302a-3p
- mmu-miR-3102-3p
- mmu-miR-412-3p
- mmu-miR-466d-3p
- mmu-miR-295-3p
- mmu-miR-466a-3p
- mmu-miR-302b-3p
- mmu-miR-105
- mmu-miR-743b-5p
- mmu-miR-297b-3p
- mmu-miR-669b-5p
- mmu-miR-3074-1-3p
- mmu-miR-1298-5p
- mmu-miR-294-3p
- mmu-miR-466n-3p
- mmu-miR-467f
- mmu-miR-467g
- mmu-miR-301b-3p
- mmu-miR-3105-3p
- mmu-miR-302d-3p
- mmu-miR-3089-5p
- mmu-miR-669f-3p
- mmu-miR-1896
- mmu-miR-1983
- mmu-miR-291a-3p
- mmu-miR-5101
- mmu-miR-466e-3p
- mmu-miR-212-5p
- mmu-miR-684
- mmu-miR-669m-3p
